Organism: Homo sapiens
Source: miEAA, miRWalk GO mature

microRNAs (64):
- hsa-miR-21-5p
- hsa-miR-30a-5p
- hsa-miR-196b-5p
- hsa-miR-215-5p
- hsa-miR-148b-3p
- hsa-miR-196a-5p
- hsa-miR-18a-3p
- hsa-miR-330-3p
- hsa-miR-18a-5p
- hsa-miR-10a-5p
- hsa-miR-1-3p
- hsa-miR-140-3p
- hsa-miR-421
- hsa-miR-192-5p
- hsa-miR-221-3p
- hsa-miR-484
- hsa-miR-320b
- hsa-miR-30a-3p
- hsa-miR-92a-3p
- hsa-miR-182-5p
- hsa-miR-877-5p
- hsa-miR-3934-5p
- hsa-let-7e-5p
- hsa-miR-296-3p
- hsa-let-7b-5p
- hsa-miR-1180-3p
- hsa-miR-10b-5p
- hsa-miR-107
- hsa-miR-425-5p
- hsa-miR-92a-1-5p
- hsa-miR-877-3p
- hsa-miR-101-3p
- hsa-miR-149-5p
- hsa-miR-100-5p
- hsa-miR-320c
- hsa-miR-148a-3p
- hsa-miR-193b-3p
- hsa-miR-124-3p
- hsa-miR-505-3p
- hsa-miR-935
- hsa-miR-652-3p
- hsa-miR-1229-3p
- hsa-miR-423-5p
- hsa-miR-615-3p
- hsa-miR-320a-3p
- hsa-miR-671-3p
- hsa-miR-375-3p
- hsa-miR-130b-3p
- hsa-miR-185-5p
- hsa-miR-19b-3p
- hsa-miR-324-5p
- hsa-miR-744-5p
- hsa-miR-199a-5p
- hsa-miR-30b-5p
- hsa-miR-502-3p
- hsa-miR-324-3p
- hsa-miR-940
- hsa-miR-186-5p
- hsa-miR-505-5p
- hsa-miR-20a-5p
- hsa-miR-25-3p
- hsa-miR-16-5p
- hsa-miR-760
- hsa-miR-708-5p

microRNA set: GO0007017 microtubule based process
